Organism: Caenorhabditis elegans
Source: Alliance of Genome Resources disease annotations
Evidence codes: IEA electronic annotation

Associated genes (1):
- mks-6 (C2 domain-containing protein): implicated via orthology, IEA based on CC2D2A (Hsa)

Disease: Joubert syndrome 9
A Joubert syndrome that has material basis in homozygous or compound heterozygous mutation in the CC2D2A gene on chromosome 4p15.
Identifier: DOID:0111004
Synonyms: JBTS9
Parent terms: is a Joubert syndrome; is a digenic disease; is a intellectual disability; is a kidney disease; is a Eye Abnormalities
